Organism: Xenopus tropicalis
Source: Alliance of Genome Resources disease annotations
Evidence codes: IEA electronic annotation

Associated genes (2):
- LOC100495973 (polyamine-modulated factor 1-binding protein 1): implicated via orthology, IEA based on PMFBP1 (Hsa)
- pmfbp1 (polyamine modulated factor 1 binding protein 1): implicated via orthology, IEA based on PMFBP1 (Hsa), Pmfbp1 (Mmu)

Disease: spermatogenic failure 31
A male failure due to acephalic spermatozoa that is characterized by oligozoospermia with a high proportion of acephalic sperm that has material basis in homozygous or compound heterozygous mutation in the PMFBP1 gene on chromosome 16q22.2.
Identifier: DOID:0111922
Synonyms: SPGF31
Parent terms: is a autosomal recessive disease; is a male infertility due to acephalic spermatozoa
